layer 4 of InsCx
Mus musculus (genes given as human orthologs), Harmonizome dataset Allen Brain Atlas Adult Mouse Brain Tissue Gene Expression Profiles

Set type: tissue
Association: gene-tissue associations by differential expression of gene across tissues
Measurement: gene expression by in situ hybridization

High expression (454):
FBXO42, POLR2K, FAT3, PCDHA6, RNASEH1, CHIT1, WSB2, SOX18, THY1, PSMD8, HGF, GSDMA, PPFIA3, PDGFA, PCNX2, BNIP3, SAPCD2, C10orf62, DISC1, ACVR1B, ZDHHC2, MYL4, PIP4K2A, SNX18, EHBP1,
JMJD4, KLK5, RGS4, PIK3R5, OLFM1, GIMAP8, SPPL2C, VPS8, CCDC116, ECD, FOXD2, UCP1, LASP1, SLC30A4, AP4S1, ZNF697, FGFR1OP2, OR10P1, SAMD4B, HACE1, LRRIQ1, CYCS, WARS2, HAAO, AGER,
PPM1K, GRPR, AKNAD1, SIRPA, SIDT1, WNT11, PADI1, DKKL1, SCUBE1, ADCY2, FYRD1, MTPN, BRAP, KCNMB3, YPEL3, PPP4R2, B3GNT3, OR5A1, CASK, TRIM45, EXTL1, ACTN4, COMMD4, LRRC57, GBP5,
GPATCH1, CDH10, SLC4A11, RAB5A, IL11RA, FAT1, ARL8B, AGA, HAPSTR1, BLNK, PCLAF, CTNNA2, PCIF1, CCK, TBXA2R, LOC102723545, SNX13, APOM, G2E3, AGBL4, ZNF830, KLF10, CTRB2, MYRIP, DUT,
PSRC1, FANCG, GIPR, ST14, TMEM120B, KCTD11, RAB12, PAMR1, PADI3, FGL1, GPR162, ACO1, STX1A, LARS1, HTR2A, CWC25, SEC63, MSH4, ACTG1, ST6GAL2, TCF23, CLEC5A, NAA16, TLX2, CLEC10A,
CHRND, MCEE, GTF2H4, PSMC3, RMND5B, MYCT1, APBA2, PKDREJ, MIXL1, TEX10, CCNE1, GOLGA4, ADORA2B, PPP2R2C, BLZF1, E2F3, KIF11, POLR2E, SGTB, RNF217, STK25, KCNH5, TRIB2, EFHD2, SRR,
EFL1, LPP, DHRS3, CELA2A, FHL2, PRKCB, MMADHC, KLHL41, FNTB, ACKR2, AFAP1L1, ALDH3A1, UTP25, CCDC73, DIABLO, PPP1R3C, RNF138, TSPEAR, SEL1L, ZNF148, RTN1, CNOT7, DNTTIP2, HNRNPF, RNF151,
ADAM10, B4GALT6, NFATC4, BAG4, KRT77, LRRC66, NANOS2, ALG6, SORBS2, DKK2, POMK, CDC6, TVP23B, LIN7B, TBC1D32, PRKAR1B, PEX5, TNNC1, SLC39A10, ATP2B2, NPHP4, FAM171A2, DDA1, BCAS2, SORT1,
HES1, THOP1, JAZF1, PIK3R1, INSIG2, PRKCI, ZNF366, CASP3, CATSPERZ, DNAAF6, PDSS2, ALKBH1, SELENOK, RAB6A, HSD17B14, PROKR1, AP5M1, DENND4A, MBNL2, C12orf71, FAM110D, CCDC175, RBM26, MAT2B, FUT1,
RTN4, ABCC9, C2orf69, ACER1, RAD18, PRPH, ZNF777, BRSK2, B4GALT2, FBXO43, CDYL2, COL20A1, ASXL3, LYZL1, SLC35G6, GCC2, HOXD13, CELSR2, ATP1A1, AP3S1, VSTM2B, MRPL58, SPP2, DRP2, WDR12,
OTUD6A, MEP1B, SPZ1, NEXN, KATNAL1, ROM1, MYO18A, ZFYVE27, POLR3C, C19orf67, BMP8A, ERCC4, C5orf52, PRPF39, HILPDA, MIP, DOLPP1, ADD1, MAP3K10, RAD52, CCNG2, SLITRK5, BCL7C, ZKSCAN8, PPP1R12A,
TSEN34, IL5RA, TYROBP, USP10, SMTNL1, NAPA, MOB1A, TRMT61A, NFYB, NNMT, CNR2, RNF130, PALM2AKAP2, PRR14, LMTK2, SNCB, PPP1R3F, STUB1, KCNT2, ACSL4, KCNV1, GNAI1, CEBPD, DRC5, ZFAND4,
EGR4, ANKRD26, CAV2, TMEM14A, HCFC2, PRSS16, ZNF394, TPPP2, HNF1A, SMAP1, EPN2, PAICS, FBXL2, IPO7, PRSS12, CLSPN, CCL5, NDFIP2, SLC17A5, ARHGEF25, RAB7A, CRY2, DPY19L1, PLIN1, KIAA0319,
ZBED3, SNAP25, BLM, FBXO45, CCKBR, CACNB4, CCDC166, MICAL1, TAOK1, DPH7, CCNT1, MICU1, SDR42E1, TMEM247, EFTUD2, FBXL3, CNOT1, ANKRA2, BRD7, XKR5, SOX30, RNF146, LAMB3, CCL21, MCRS1,
FRRS1L, EVC2, CYTIP, ZMYND15, KISS1, EIF3C, TIMM8B, TMOD4, GMEB1, UCP3, XRCC6, METTL13, RDH12, DPY30, THRB, LINS1, CTU1, PIP5K1C, ILF2, RAP1GDS1, SORL1, PRKAG1, GCC1, SPATS2L, ARMC8,
NEGR1, EXD2, CEP20, ITPA, NOL4, ZBTB34, OVOS2P, MGAT5B, ZNF469, SYNPO2L, NUDT14, TFEC, CCDC9, CAP2, LRRC52, JDP2, LGI1, NETO2, ROBO2, LY6E, CCL1, ZNHIT2, DACT2, FKBP8, KCNK2,
EPHB6, SPIB, DPH1, CREB3L4, NPM2, SERTAD2, YAP1, NT5C, POLR3D, TUSC2, DPP3, PPP2CB, PDIA3, IL12A, DTX4, EIPR1, ODAPH, ANAPC13, MRAS, MED10, AHRR, SUGCT, SLC25A44, PHACTR1, POU5F1,
LRRN4, PRR15L, CCR9, PTEN, SH3GL3, NPAT, PDC, CYB5A, DNASE2B, STARD3, ABI2, TMEM63C, PCDHB4, CSTF3, FAAH, CTDP1, PTN, ADGRL1, TM9SF3, DPP10, SYNE4, RAB1A, SLC1A1, VPS72, DUSP9,
GABRG2, FBXO27, RCCD1, PLXND1

Low expression (605):
MROH7, DMP1, NR1H3, VGLL1, PIGH, OR56A4, TXNIP, ZNF502, RGR, PTRHD1, GLUL, VCL, PIM3, TESPA1, CTRC, CDKL4, TXNRD1, UPK3B, DLEC1, WFDC9, MAGEA11, NADK2, AMY2B, PAFAH1B3, APEH,
PELO, UQCRFS1, KRT81, CFD, VWCE, METTL21C, ACYP1, IGF2, LVRN, CD69, STAT4, LGALS2, DEPDC1, PTGDS, C2orf81, FAM184A, MTM1, BIK, NTRK1, JUNB, VANGL1, SH3TC2, WBP2NL, KLRG2, TBX22,
SNTB1, TMEM17, RPS15A, ATAD5, HEMK1, TMEM258, CRYGN, ZNF726, HIGD1A, CES4A, LRRC3C, RPL3L, SCN7A, SRCAP, BCAN, DNAJB13, SDR9C7, ANO6, ID1, AXDND1, ID3, LPAR6, SEMA5B, ERICH6B, C1orf52,
PRR18, TIFA, JUN, CFL2, P4HB, MAGEL2, SPARC, RAD9B, PLEKHB2, GPR22, MAPK15, FAM181B, TPCN2, MAPK3, FLNA, ARHGAP12, TRIM56, ZNF780A, TBC1D16, OLIG1, HYCC2, MCM8, DPYSL3, FOXL1, ZCCHC7,
C8orf74, NAGA, ATP5PF, GPX7, TLR7, B3GNT5, CHD7, GABRG1, ATP1A2, PMP22, DNAH11, SLC22A8, SBK3, KCND3, TVP23A, DCN, MTBP, MXRA8, MEX3C, PKD2L1, DPYSL5, SLC38A4, SLC2A1, ISCA2, PBXIP1,
GLIS3, SMCO2, STPG4, ITGA2, TYMP, HACD4, PDE6B, SPTSSB, ELL3, TAS2R60, RNF13, CERS2, PARD6G, NPR1, SGCG, USP40, LY86, OPLAH, LYZ, ZBTB14, OR1J1, DOCK6, PACS2, UNC5B, MTHFD1,
CNTFR, LRIG1, PPP2R5D, IRS2, S100A16, PDLIM2, SERPING1, SERPIND1, RMC1, BICC1, PRKAG3, ERVFRD-1, UBN2, GJB6, RPL19, TCF12, GRK4, CHRNA3, RPL14, LGALS3BP, TRPM3, NDUFS8, SKIDA1, GABRA2, MKI67,
ADCYAP1R1, ODF1, MMP7, RPS11, TEX11, SNRNP25, MAOA, SP1, GSX2, NFE2L3, C2CD4C, TTYH2, SMC1A, AGAP1, GABARAP, DAAM2, AMTN, LYRM1, PSMC2, PBRM1, CCDC146, SLC16A3, PI4K2B, SLC4A9, VSX1,
COX16, HTR2B, TSPAN6, CAT, GFAP, ARPC2, ZNF267, PCNX4, RNF212, ALDOC, NOTCH3, TUBE1, KLF2, GJA1, GRB10, GSN, HNRNPH3, PIK3R3, KRTDAP, SERPINB1, MC3R, AMIGO2, ELOVL6, IFT70B, BSG,
CEPT1, DNAJC5B, PRKN, IGSF10, MTERF3, RCBTB2, PIAS2, MTRR, ADGRF4, BLTP2, TRIM28, RFT1, GSTP1, TIMM21, MAEL, KCNN3, SURF6, CNOT6, AK3, TSPAN2, ANXA2, EPPIN, TBKBP1, ZFYVE26, PLXDC2,
PABPC5, USP8, ARHGEF10, TMBIM1, HMGCS2, LMX1B, ITGB1, WDR31, SELENOP, CLCN7, WSB1, PCBP4, GLDN, SMARCD3, SLC29A4, SLC15A5, C16orf54, RGS16, SIX3, NDST4, POMC, ATP13A4, GBGT1, WNT8B, NDC1,
IL1R1, GPR37L1, UNC13C, CISD1, HYAL4, DDX55, SLC17A6, TNFSF13B, ABAT, UTP14C, TEKTL1, IZUMO1, CARNS1, SUOX, PACSIN2, VSIG10, SCRIB, NDRG2, DSG3, MED18, PDE6C, DLK1, KBTBD2, CYP26B1, CCDC47,
CLU, CP, INTS9, ABCA2, PRDX1, LMTK1, PAPPA, PHLDB2, AHCYL2, PLA2G7, FBXO41, EIF3F, SPINK8, RC3H1, FGD1, C1QL2, FOS, TEAD1, RINL, ELF2, CSRP1, SOX10, SVOPL, PHLDB1, CLK1,
TSPAN8, SHARPIN, SYT15, NIPSNAP1, ANXA4, NCCRP1, AGTRAP, KCTD8, UGT2A3, PIGT, SEMA4G, LIPF, TEX44, RIMKLB, SLCO3A1, MOGAT1, STMND1, CLASP2, SNAP29, RARRES2, UBE2L3, NIPAL1, WNT6, SEMA6D, IGHMBP2,
NR4A2, PDE9A, TTC38, RASGRP3, NOL7, LRRC34, CRYBG1, OSBPL9, VIM, FGFR1, HDAC5, NINL, DHRS7C, PHF20, TAS2R16, CA2, ACBD7, ELOF1, SLC25A17, PSMB7, SGMS1, NOTCH2, ADAMTS1, HFE, LIMK1,
ZNF566, RAMP2, ZNF622, SLC9B2, ETFA, ACSS2, STX16, MMP2, P2RX5, HOXB8, CPT1A, P2RX6, GPC4, LRPPRC, AQP4, UQCRC1, STON1, TIE1, ERMARD, RPS17, KDM2B, POLR2M, CBR3, CD9, HNRNPH1,
SFPQ, SERINC5, BPIFC, ITGB7, IQSEC1, LGI4, ATP11C, HMGA1, MICB, RPL17, SLC23A3, SMARCAL1, PHAX, COL1A1, OR1M1, MSS51, TOPORS, TATDN2, LRCH4, GLTP, C19orf38, ADAMTSL5, CHRM5, MGP, PDXK,
OR51S1, OR51E1, CLPSL2, TOB2, CTXN2, RASA1, MMP15, G3BP1, ATE1, NRF1, MPI, EEF2, GFRAL, RMP64, GATM, IBA57, PNKP, MFSD6L, SLC25A39, QKI, SREBF1, MAP3K4, UBE3D, CARS1, CLN6,
OR14J1, SPAG8, WDR35, TIMP3, NRSN2, MANBA, SAP130, ASCL1, TMEM163, UCK1, PARP12, MRPS15, IFI35, DIS3, GTPBP10, TJP3, GULP1, CREB3L1, COPG2, GAST, PREX2, HOXC9, DUSP2, LAPTM4A, SMTN,
SHISAL1, ECE2, ORC3, TMPRSS11F, NEK1, WSCD1, SNAPIN, COL2A1, CD200R1, ECEL1, RRP15, DNAH5, CRYGS, PAIP2, WNT2B, SPRYD7, HTT, ODAD1, TMEM14C, PCYT2, RNASET2, EDN1, SPMIP10, CMTM5, OR51I1,
MOBP, CD93, TACC3, MAST1, SRGAP1, GJC3, ITGBL1, HCN4, DCLK2, JUP, DENND5A, ID4, STARD9, RRP1B, ENDOD1, MOG, RPL26, ZC3H12C, DIP2A, DNAJC11, FAM221B, C20orf96, NDRG1, IMMP2L, TBC1D9B,
ALDH7A1, INSIG1, ATP13A5, ENPEP, VEGFA, TULP4, IDH1, CLIC4, CREBL2, TUBB3, APPL2, TRMU, SH2D6, PADI2, GMPS, FZD8, ODF2L, DNAJA3, CD164, ERI2, GAS2, AUH, ADAMTS6, FOXP4, ST8SIA4,
TMEM106C, CD81, GLRA2, PSMB11, SUV39H2, TNNI3, DYTN, ATP1A4, AVP, NOXRED1, SLC29A1, GDF11, GPAT3, OR3A3, ALOX12, RHOA, CDH3, SIRT1, AAMDC, ARRDC1, MIER1, FAM89B, LY6G6D, UBXN7, SMAD6,
ATP11A, MRGPRX4, DENND2B, B3GALT4, SNRK, SNX19, TFCP2L1, M6PR, C6orf136, RPS16, COLEC10, SERPINF1, ZEB1, CRYBG3, UBE2T, FGF9, ARL14EPL, INKA1, RWDD2B, PLEKHG2, DOCK11, SIRAL2, XAB2, PARP2, ZNF354B,
TMEM43, SLC6A15, CUEDC2, DGUOK, SLC25A34
